lin-15B (Protein lin-15B) (part 1 of 2)
Caenorhabditis elegans, GTRD 18.06

Method: at least one ChIP-seq meta-cluster of the factor in the promoter, -1000 to +100 bp from the transcription start site

Bound genes (4550):
arf-5, K02C4.8, duo-3, rib-2, cpt-2, 21ur-14318, nxt-1, F10E7.12, mcm-7, moa-2, syp-2, golg-2, mir-229, K11H12.8, rab-19, F42A9.8, mir-124, manf-1, F33H2.2, 21ur-13226, Y49E10.36, D2021.5, tre-1, C33A11.2, miro-1,
F58G1.11, 21ur-1030, crt-1, npp-24, Y37E11B.11, rme-8, F33C8.7, 21ur-11598, Y24F12A.1, mlcd-1, iscu-1, ZK795.2, rpa-2, Y73F8A.37, sip-1, F47B10.11, rbm-5, mppb-1, Y51H7C.7, his-61, F25H9.2, Y37A1B.331, mir-4936, B0523.6, B0250.5,
hda-6, F29A7.6, tofu-1, F42C5.16, Y55F3BR.17, srz-97, dnj-12, icp-1, npp-6, ttc-7, zipt-1, pifk-1A, exos-8, nucl-1, K10B3.5, snu-66, gsox-1, tif-1A, T02E1.2, par-5, taf-11.3, rps-14, nape-1, T28F4.4, lin-13,
adh-5, angl-1, mir-5595, T04A8.8, mir-66, metl-17, T08G5.18, 21ur-11966, sin-3, mab-21, T07A9.15, act-2, sti-1, unc-33, mrps-18B, eif-3.G, set-17, lpd-7, clec-53, ufd-1, Y59C2A.2, K02B9.9, mir-800, farl-11, R07E5.7,
eif-3.C, Y55F3AM.9, pik-1, R09E12.9, hst-6, prcc-1, C06A5.3, W09G10.t3, smcl-1, F11H8.t1, nhr-256, T06D8.12, M04B2.13, gei-6, Y76B12C.3, T28F4.1, ZK632.4, coa-5, C28A5.t2, F18C5.14, Y71A12B.30, hach-1, T19C3.11, sdc-1, Y71A12B.31,
ruvb-1, lin-61, spop-1, rpb-11, col-63, C09H10.5, C29E4.15, orc-4, F29A7.3, fcho-1, stt-3, F28H6.4, K02C4.7, syd-2, col-71, npp-1, C06B3.7, ppm-2, nst-1, rbm-12, snx-13, rgef-1, pqn-20, C26F1.13, wbp-11,
C45B11.8, his-5, abce-1, C35E7.6, mrps-12, atf-8, Y23H5B.10, catp-6, ZC13.1, K03H1.19, bop-1, imb-1, mans-3, Y95B8A.t1, try-5, C02F5.10, F28B12.1, Y67D8A.7, B0228.7, sulp-8, C53H9.2, egl-4, ril-1, cgh-1, C17H12.10,
21ur-14023, Y53F4B.9, Y48G8AL.17, C15C8.4, F22B5.6, T03F7.8, E01G4.3, ubql-1, K11H12.13, 21ur-6715, F11C1.1, K04C2.t3, K03H1.7, linc-82, W03C9.9, gpa-7, F22G12.t1, F13G11.145, cyk-3, hgap-2, Y41E3.1, F54H5.10, glr-6, F36D3.1, hsr-9,
R74.11, mrpl-17, nol-10, R151.11, ints-8, hinf-1, F10E9.3, C25A11.2, 21ur-14516, acl-1, 21ur-7722, imph-1, linc-78, 21ur-10927, rps-29, phm-2, W06A11.4, swsn-4, 21ur-2459, T22C1.17, 21ur-10547, sart-3, cope-1, mys-1, clec-87,
F57B9.1, mbk-1, C42D4.18, F14F7.t1, C47E8.4, mut-7, btf-1, srh-2, ppcd-1, ZK637.6, lir-3, tag-322, gly-5, clic-1, W06H8.5, snpc-3.4, F53F10.7, har-1, dnc-2, rgs-5, 21ur-11836, tcab-1, C50E3.5, melo-1, T24A11.8,
cacn-1, mrpl-16, pch-2, fust-1, F42A9.11, rars-1, Y71F9AM.7, mzt-1, B0205.8, Y105C5A.1268, npp-18, ZK858.6, F08G2.5, npp-2, phaf-1, mog-4, F54E7.10, F17E5.2, Y54E5B.2, rpn-12, C18B12.4, R07E4.5, Y97E10AR.6, Y106G6H.6, algn-10,
W02H5.17, C29E4.13, C37H5.5, dcap-2, C15C8.5, exos-7, M04B2.11, intk-1, tomm-20, Y24D9A.7, sod-1, cpf-1, acer-1, eef-2, F39B2.14, 21ur-13029, F44E5.6, tomm-7, allo-1, C16H3.t1, ndua-2, ekl-6, npp-27, dhhc-14, C56G2.15,
K02F2.8, rpl-21, T27A1.1, ceh-38, C26F1.3, F10A3.17, 21ur-10014, hcp-6, slc-25A42, his-6, 21ur-8662, sptf-3, R05H5.3, snpc-4, tbb-1, Y57A10A.38, bud-31, F08H9.11, cyk-7, M57.1, C06A6.2, drap-1, symk-1, R12C12.7, 21ur-8835,
C27F2.9, F08F3.8, F27D4.7, ztf-13, lin-23, K10B2.4, smrd-1, R04E5.8, F55F8.3, R13G10.5, F40F11.3, oxy-5, 21ur-14797, hyl-2, Y73F8A.1173, F12A10.8, F31D4.2, F56A8.10, mrpl-49, mtm-3, C26E6.12, nfya-1, ribo-1, npp-9, pri-1,
cra-1, LLC1.120, phf-34, ZK637.14, Y95B8A.13, sars-2, F09E5.8, 21ur-4914, tbck-1, tex-2, Y49E10.34, rbm-39, F43C11.6, nfx-1, mir-5547, miga-1, atgp-1, pbs-1, T25G3.3, haf-3, thoc-5, F09E5.3, F37D6.8, vps-26, DY3.8,
21ur-12807, lipt-1, Y34D9A.8, B0024.11, alh-8, C13G3.6, K02A4.t1, 21ur-138, K04F10.1, ubc-9, W04C9.6, ska-1, tufm-1, F12F6.17, gst-30, selt-1.1, 21ur-11631, gpc-2, 21ur-13480, tba-2, pnpt-1, rps-27A, hmgs-1, srx-89, ubc-25,
cox-6A, C01B10.3, skn-1, pkc-3, rbr-2, mdt-6, mter-4, rpl-11.1, ave-1, T07E3.4, haf-4, F28F8.9, mcrs-1, 21ur-14662, F17C8.10, spe-48, hyls-1, F02C12.3, prmt-9, Y53G8AM.8, Y111B2A.34, F54C9.9, imb-3, rpl-36A, K08A8.8,
F13G3.7, F40F9.14, dpsm-1, dcaf-1, popl-1, atm-1, F13G3.10, tag-51, rpl-4, Y111B2A.25, T23F1.t2, ddx-17, dli-1, cyn-5, rab-8, rsp-5, did-2, dnj-1, K04C1.2, 21ur-10433, 21ur-3045, mrck-1, W05H9.4, gcy-35, tag-294,
sco-1, tag-72, Y55F3BL.6, pho-11, clp-4, T26G10.1, C18A3.14, K06A5.3, immp-1, ptp-2, hlh-11, C34B4.2, kcc-2, K01A2.10, rps-24, F15G9.8, rpac-19, Y40H7A.t2, M70.5, R12C12.8, ZK632.16, C10H11.11, dhhc-4, mut-15, ceh-92,
pcmd-1, pges-2, mtrf-1L, F21C10.10, ZC434.4, Y75B8A.7, dbt-1, asna-2, H06I04.9, mir-90, tag-342, arx-2, vha-10, F35D2.16, taf-10, K09A11.t1, B0207.6, C07A9.9, ZC262.2, R06F6.12, E03H4.8, F22E5.6, chc-1, bre-5, haf-7,
C54H2.10, pola-1, rpia-1, cct-8, W03B1.9, rsu-1, cox-6B, mars-1, Y38F2AL.12, mrpl-37, rpl-31, mrpl-34, D2024.4, lsm-5, clu-1, W09G10.t1, F13C5.2, arf-6, Y50D4A.4, Y75B8A.23, W06H8.16, rpl-41.1, C06E4.6, unc-80, F30A10.16,
nbet-1, rpoa-12, fli-1, mdt-9, T10B5.13, tmed-10, F08A8.10, usp-39, rab-5, hsp-16.41, duxl-1, fkb-1, dpy-26, C47G2.6, pigx-1, smo-1, npp-13, pix-1, F09E5.18, lelo-4, ivns-1, sftd-3, C39F7.5, mrpl-2, ZK945.12,
B0336.16, citk-1, M04B2.4, exo-3, ltah-1.1, Y39A1A.22, acs-21, C29E4.12, ech-1.2, mcm-3, rbx-1, F09A5.11, ZK20.8, F13D11.9, C18E9.5, F09G8.7, rpl-37.1, plp-2, vkmt-1, F46B6.15, Y87G2A.16, car-1, exos-2, ZC506.1, mff-2,
T24D1.6, F53H1.4, unc-116, fum-1, set-16, sax-2, sdhd-1, R10E11.9, T10B5.3, T24B8.21, prom-1, enri-1, nog-1, K07C5.3, C05D11.13, 21ur-11707, fzo-1, Y50E8A.12, C42D8.14, B0035.15, pus-1, 21ur-3741, 21ur-10291, let-716, nasp-2,
Y32H12A.8, R74.7, T28B11.17, act-1, mafr-1, Y39G8B.12, 21ur-11168, cts-1, F09G2.2, mir-1832.1, Y73E7A.6, ndc-80, T27A3.12, F01G4.6, Y40H7A.309, 21ur-2361, rbd-1, daf-41, pnn-1, 21ur-8195, F43G6.3, unc-40, gmps-1, JC8.17, F30A10.9,
rps-15, T28B11.14, F57A10.2, dhs-8, lsm-7, D1046.16, mes-2, wrm-1, ndk-1, H28G03.9, tts-2, nduv-3, fbxc-19, lonp-1, trmt-10A, hadb-1, try-3, H06I04.12, nduv-2, pfs-2, C14A11.9, C37H5.15, C02F4.5, coa-3, C47G2.3,
T03F1.12, cyb-1, T06E8.2, F41H10.3, ile-2, vps-13D, misc-1, ZK795.3, tbc-11, cox-5B, ran-3, F57C2.5, gtbp-1, Y34D9A.3, 21ur-15419, B0205.1, simr-1, xpa-1, T09F3.4, C14C10.8, Y37E11B.5, K08F11.7, Y41D4B.4, F21C10.3, tost-1,
Y116A8C.30, R01H5.2, vps-33.2, unc-112, W06H8.17, sut-1, sls-2.5, sec-61.G, F18H3.1, athp-1, usp-46, rsa-1, 21ur-8870, romo-1, fubl-1, 21ur-1261, 21ur-13227, pde-4, R01B10.2, T13H2.9, ZK20.9, Y54E5A.5, chin-1, gsr-1, tag-280,
gsp-2, T28D6.6, lgg-2, B0379.7, F32B4.t1, rde-3, 21ur-4615, Y7A9D.t1, rbpl-1, WBGene00016041, rbm-7, madf-9, phka-1, C10F3.16, mrpl-28, W03C9.t1, cyn-10, M57.t1, Y4C6B.3, 21ur-14843, wdfy-3, let-7, F55A11.13, R10E11.10, zfp-2,
tbb-2, cept-2, Y53F4B.54, mig-22, ZK563.t1, C26E6.13, F21D5.7, pif-1, T23F6.3, bath-36, Y73C8B.2, his-31, T11F1.10, ced-2, dlst-1, cox-14, ZK287.7, rom-4, B0261.8, C40H5.t1, nhr-49, cey-4, C01G10.7, 21ur-4138, teg-1,
F25D7.9, panl-3, ipla-6, golg-5, Y53F4B.45, T11G6.5, K08D12.3, pfd-4, rike-1, mage-1, cku-80, dnc-4, F37F2.2, B0212.3, acs-19, pph-4.1, ZK353.12, C13B4.1, B0284.3, W02B3.3, mut-16, cpsf-4, F42G8.16, Y111B2A.12, icd-2,
clh-5, uso-1, cpf-2, F19B10.1, Y7A9D.t2, H37A05.6, coh-1, R05G6.18, pqn-21, taf-3, F09E5.9, sar-1, dld-1, Y51H4A.t4, F07A11.9, rbm-3.2, spg-7, gldi-2, Y119C1B.10, dsh-2, F15B9.t1, F56D2.2, sms-2, gly-9, pas-5,
clec-104, ruvb-2, atg-9, mir-5551, Y71H2AM.6, F29B9.11, calf-1, sec-31, aman-2, C07A9.14, M01H9.3, prel-3, rict-1, K04G2.13, F38B7.16, F08G2.13, T12D8.11, Y71F9AL.19, cyk-4, T22D1.19, T21G5.7, Y57G11B.4, ZK973.8, fan-1, Y47D3A.1,
xbx-6, cdk-5, W04A8.6, tps-1, W03F8.4, F08B6.6, Y75B8A.18, F54B11.5, gst-27, slc-25A32, aly-2, VF23B12L.1, thum-1, hrde-4, dhs-1, mtss-1, F56D12.11, F39B2.3, T20B12.3, F21F3.7, ppgn-1, ikke-1, C29A12.1, cul-2, rha-1,
C35E7.t1, R05D7.2, rgs-1, Y41E3.8, dpy-30, 21ur-5836, hpo-40, wah-1, C17G10.14, dnj-13, fdx-2, Y49E10.32, T07F8.4, C18H7.16, Y47D3B.20, skpt-1, mir-2218.1, snr-3, eif-2beta, npp-23, 21ur-8911, snpc-1.1, set-4, hst-1, bet-2,
ZK973.1, C33A12.3, AH10.8, mce-1, Y75B8A.19, hpo-10, usp-14, mboa-7, Y23H5A.9, Y71F9AL.9, W01C8.13, H14E04.2, Y49E10.21, syf-2, gpb-2, Y57G11C.5, C43G2.t1, fbxc-54, 21ur-11384, F18C5.13, T19A6.1, dnj-28, mcm-4, tars-1, mrpl-35,
W05B2.8, F11C1.7, ZK287.11, B0495.9, ugt-28, C34F11.16, 21ur-12532, sna-2, snfc-5, rrp-1, jhdm-1, iff-2, daao-1, txt-18, F43G6.16, T22G5.3, T26C11.9, Y69A2AR.39, cdkr-3, F53F8.10, fbxa-72, rpl-9, tent-5, algn-13, fkb-5,
tspo-1, F56F3.11, tbg-1, C18B2.4, alg-1, Y46E12BL.2, ant-1.1, dhhc-7, ndub-5, arx-3, Y47D3B.15, C34B7.1, srd-4, maa-1, vnut-1, R05G6.5, lst-5, D1046.t1, ldp-1, gars-1, ZK945.13, rpl-18, Y32G9A.2, hst-2, T19E7.25,
T01H3.8, ash-2, lbp-4, cah-1, fipr-17, 21ur-7265, F42H10.2, F59C6.19, C14F11.30, eif-2A, ubl-5, zyg-11, glit-1, orc-1, C34D10.1, B0205.9, F43G6.8, 21ur-1087, ztf-17, txdc-15, T04C10.9, nipi-3, T20G5.16, Y111B2A.32, F42A10.t2,
K08F9.4, mrpl-36, Y69A2AR.28, golg-4, Y48G1C.8, tag-77, mog-1, nhr-66, cfap-36, nra-4, asb-2, slc-17.2, 21ur-12468, gldi-8, Y54G11A.17, smg-8, nhr-87, sec-22, F44E5.10, rga-4, mrpl-12, C34D4.4, cpt-1, phip-1, nduf-11,
Y69A2AR.1, Y59C2A.3, ZK353.10, F39G3.3, cyn-1, Y55F3BR.19, cul-1, K11H12.12, acy-3, daf-19, C17C3.22, T23B12.6, K02D10.4, 21ur-12756, jmjd-1.2, npp-25, C08B11.13, Y82E9BR.3, eif-3.I, dyf-2, R151.14, rpn-8, Y39A3CL.4, ZK632.11, K10D2.5,
Y54G2A.58, tfg-1, vha-14, ppfr-1, pid-3, ccm-3, Y17G9B.5, Y65A5A.26, jmjd-4, K07D4.1, F29C4.9, Y38F2AR.16, F29C4.12, ZK524.4, vps-2, C36E8.11, D1046.11, ccnk-1, rpn-9, npp-3, T20F7.1, cdc-73, ints-1, C30B5.2, R166.2,
E01B7.2, calu-2, pdp-1, cdk-4, C24F3.2, eef-1G, Y59A8B.12, smgl-2, timm-17B.1, H04D03.5, dlat-1, otub-1, abhd-5.2, F43H9.3, 21ur-8481, F53G12.16, Y116A8C.9, F27C1.2, C16C10.4, C52B9.4, Y38E10A.30, linc-92, cct-5, eelo-1, Y71G12B.35,
M02B7.2, vha-12, T14B4.3, cmtr-2, rbmx-2, ttc-5, dvc-1, ZK678.11, top-2, ints-9, tsp-21, K07E8.7, Y87G2A.1, rpl-15, ufm-1, W04C9.8, let-99, enpl-1, prp-6, 21ur-2216, F26D11.12, ubc-18, swp-1, ndua-5, F56B3.11,
obr-4, linc-108, 21ur-5279, T27E7.10, ndrr-2, F19B2.12, K11H3.t2, lst-4, alh-1, C06A6.14, rpt-1, znf-598, T10E9.8, imp-2, F10E9.11, npp-19, F37F2.4, ints-2, R07H5.11, unc-115, rbx-2, 21ur-12499, gfm-1, lmp-1, eif-3.H,
C02F5.15, ciao-2B, Y48C3A.25, K04G2.15, capg-1, W06H8.12, K11H3.11, sqv-1, fnta-1, rpl-6, Y65A5A.t2, T14G11.1, rpb-8, nsun-1, hgrs-1, F44E2.4, twf-2, htz-1, rpl-13, sas-4, 21ur-328, T04C12.24, spas-1, lig-1, efl-1,
ned-8, F08B4.3, rfl-1, eif-2gamma, hrpr-1, cest-5.1, C50B6.3, ttll-4, F07E5.5, T24B8.22, gmeb-1, trap-2, tir-1, F09E5.10, F32E10.10, spdl-1, pes-9, tsen-34, 21ur-7825, F42A10.5, T06A10.107, R11H6.2, apa-2, nifk-1, K02A6.3,
F29G9.10, fubl-2, crh-1, C29E6.11, sup-1, B0432.10, mca-2, C23G10.7, tsr-2, Y38C1AA.1, ZK1067.t1, 21ur-8889, srpa-72, mex-1, crn-1, T06D8.11, swd-2.2, ciao-1, T14G8.3, vbh-1, ZK484.6, usp-3, F09E5.11, mir-2207, F56C11.3,
C27A2.t1, F08G2.14, sym-3, Y7A9D.64, K08F4.14, egl-21, Y66D12A.10, srh-89, dscc-1, C50F4.4, Y41D4A.6, tag-340, F22B3.16, disl-2, R08D7.8, copd-1, rab-18, F27C1.17, F54D8.8, C25A1.15, sup-35, iars-1, rab-7, mcm-3AP, W09G10.t2,
ZK829.13, ostb-1, W09D6.t1, F46H5.4, yars-2, mrpl-11, DL2.2, mtch-1, C49C3.15, F23H11.5, got-1.2, trap-1, R119.5, K02A11.12, taf-4, 21ur-12120, cap-1, 21ur-6721, Y105E8A.2, lpd-9, mfsd-13.1, rrf-3, chch-3, nit-1, T14F9.13,
F25D1.11, mrpr-1, linc-27, 21ur-6489, mir-51, asg-1, bcl-7, cit-1.2, ZK418.5, Y55F3BR.6, C04G6.12, 21ur-6270, ndab-1, taf-7.2, 21ur-4706, lrpr-1, eftu-2, aco-2, dohh-1, adt-2, 21ur-9241, R04D3.t2, C17H12.32, C43G2.30, ifbp-1,
ztf-7, W06B11.7, mesp-1, ctr-9, F36D4.5, lbp-9, gst-43, Y39A3CL.3, npp-20, C36B7.6, nrd-1, Y54E10A.11, eif-2Bgamma, sls-2.4, hcp-2, fib-1, D2092.13, 21ur-11138, R11A5.6, rgr-1, K05C4.2, Y71F9B.1, mir-5549, C05H8.3, F44E7.4,
cor-1, vha-3, F38E1.6, Y71F9B.9, sptl-3, C04A2.11, daf-31, miz-1, tag-266, F42A10.12, F39H11.1, crh-2, kbp-3, B0547.34, F22E12.10, Y37H2A.16, kin-29, dhhc-9, hut-1, F47G4.9, icd-1, wshc-4, crn-7, F57A8.1, C01G8.10,
F52B11.5, F10D11.2, K02B9.6, 21ur-14025, linc-118, C16A3.11, sep-1, cup-5, F56D12.10, T09B4.t2, iff-1, psf-3, mus-81, K07C10.5, pqn-70, fkb-3, Y24D9A.9, C54C6.9, spe-39, F45F2.10, B0034.8, ssb-1, E02D9.1, C15C6.3, emc-6,
Y52B11A.3, Y108G3AL.8, clec-126, ZK994.7, rabx-5, popl-4, F54C9.16, F22D6.14, enee-1, Y7A9D.63, sup-46, hira-1, K04C2.t2, metl-6, enol-1, hsp-110, Y71H2AM.20, stip-1, krr-1, Y52B11A.10, gbas-1, imp-3, copz-1, W03B1.5, ari-1.4,
K07C10.6, T13C5.6, C31E10.6, rnf-1, ttx-7, oga-1, cccp-1, F53H1.3, psf-2, dnj-8, srdf-3, Y48B6A.18, 21ur-10581, rab-3, orc-5, rpl-35A, him-19, Y119D3B.24, mek-1, ZK1307.8, T06D8.9, usip-1, algn-6, ppm-1.H, atfs-1,
Y57E12AL.6, metl-1, 21ur-12380, rsp-7, F26E4.16, mel-32, T04C12.21, WBGene00017915, 21ur-944, Y82E9BR.t1, abcf-3, arrd-19, ZC443.8, orc-3, Y110A2AR.1, W06B11.8, mir-80, trap-3, atp-5, sls-2.1, Y104H12A.t1, K02F2.11, reps-1, rpl-19, K07C10.2,
C09G9.1, arl-8, rpt-5, ufd-3, T18D3.9, mrps-25, lmtr-3, rocf-1, gid-1, Y105E8A.20, D1054.1, R07E5.16, Y47H9C.14, rec-1, vha-9, W03F9.1, mlc-5, W02H3.t1, K02A11.11, Y37E11B.6, Y34B4A.15, rde-4, mix-1, rsy-1, tos-1,
set-25, attf-2, H36N01.4, wdr-23, elpc-4, C35E7.4, vps-28, mir-52, dis-3, gtf-2H3, C33C12.1, linc-76, hmg-12, F58H1.3, Y53C12B.1, rsp-6, tts-1, C34C12.8, Y77E11A.7, Y38F2AR.14, cye-1, ndx-6, T27D1.4, bbs-9, ril-2,
T07D3.12, nfyc-1, F47F6.15, tctn-1, W02H5.2, sel-10, F28C10.3, K01D12.18, mig-38, pes-5, mtx-1, mir-4934, Y37F4.11, prp-19, ddo-2, C24D10.47, zyg-1, lido-7, cri-3, ippk-1, his-35, prp-31, C06A1.4, rsp-2, sur-7,
T13H2.8, popl-7, dnsn-1, algn-14, R01H2.8, mel-46, ral-1, C35B1.2, ced-5, 21ur-3500, eco-1, C24G6.12, cas-1, ddp-1, 21ur-3838, snb-1, B0280.22, spe-36, Y37E11C.3, sor-3, mccc-1, Y7A5A.10, K02C4.2, ZK484.10, F25B4.7,
ift-43, F26E4.4, micu-3, K06H7.7, C45G9.2, nhl-3, F25H9.7, utp-20, melo-2, acy-1, fbxa-90, F44E7.17, R13A5.7, M01E5.t1, msh-5, C45B11.9, ric-8, ncbp-2, rps-21, stn-1, C37H5.16, F31E3.10, mes-4, syx-16, sdc-2,
mir-2214, Y7A5A.19, C04E7.7, Y82E9BR.19, F20D12.12, mab-20, smr-1, rbg-2, gob-1, copg-1, serp-1.1, H09G03.3, Y59A8B.24, sel-1, toe-1, nduf-2.2, T09A5.15, Y46E12BL.9, spat-1, C18B12.9, F45B8.9, F09E10.14, F13A7.14, pro-1, mbf-1,
F41D9.t3, malt-1, Y49E10.t1, T06E6.1, garr-1, egli-1, tub-2, anr-45, F44E7.13, WBGene00010429, F44E5.4, bath-42, C16H3.3, 21ur-13802, T10B9.11, Y45G5AM.7, 21ur-12373, F37A4.2, Y61A9LA.3, F26D11.1, T21E3.2, spcs-1, T14F9.t1, dog-1, C25A1.1,
nosr-1, Y51H7C.3, plrg-1, F26F4.9, vtip-1, ZC412.5, emb-1, C36E6.2, pfd-3, 21ur-1867, W04A8.2, C16C2.8, D2096.7, ZK697.16, Y38E10A.22, aip-1, M04F3.4, 21ur-10332, F22D6.9, 21ur-6829, cbp-1, W01G7.4, ucr-2.2, mrpl-55, Y71G12B.44,
F49B2.8, zip-9, cyc-2.1, T19E7.22, Y97E10C.1, nspc-17, C17G1.9, wapl-1, C01G12.12, rpsa-1, B0285.3, C16D9.10, C55A6.12, 21ur-14724, hrpa-1, Y59E9AL.36, citk-2, attf-6, fem-3, cyn-4, mir-65, ile-1, F31B9.3, Y110A7A.9, C05D2.17,
scyl-1, rps-3A, srx-21, 21ur-1133, swsn-3, C40H5.13, F43A11.8, dlc-1, gfat-1, rpl-39, pars-2, air-1, Y69A2AR.18, gtf-2E2, K04D7.17, cdc-5L, H06I04.13, Y39B6A.74, cars-1, algn-5, C51F7.3, fbxl-2, T26C11.10, M18.6, madf-10,
hmgr-1, rpb-4, anr-43, mak-2, 21ur-8796, cwf-19L1, npp-22, T08B2.13, unc-85, dnj-22, C37C3.16, dnj-20, mrpl-40, sec-24.1, lact-9, H13N06.9, F25E5.1, mir-2, rpl-8, Y37B11A.3, Y17G7B.12, moag-4, Y41D4A.4, F11H8.6, tftc-1,
eas-1, ipla-2, wip-1, tag-30, T23F1.9, E03H4.9, Y34B4A.7, Y7A9D.65, ccr-4, C15C6.t1, F07A11.15, dpy-23, mecr-1, 21ur-15174, magu-1, unc-119, F54D10.5, C17H12.35, cpn-3, fbxb-88, T27A3.9, Y87G2A.18, aakb-2, sup-39, perm-3,
mdt-22, ppm-1.A, tbcd-1, C14B1.3, apg-1, F22F7.8, F13B12.1, rcat-1, Y82E9BR.27, Y55F3BR.1, mir-64, frpr-14, C24G6.10, sqv-6, pri-2, gcna-1, frm-10, adm-2, pghm-1, unc-32, xpb-1, meic-1, pdtf-1, lem-3, mask-1,
enu-3.3, tufm-2, pbs-2, Y71F9B.6, mrpl-44, kin-3, cyl-1, phf-31, fce-2, egg-5, Y119C1A.1, linc-105, 21ur-10079, dad-1, F57G12.1, tbc-3, C24D10.6, Y38F2AR.17, gmn-1, clec-57, F38E11.10, B0303.4, eef-1A.1, pcf-11, F42C5.14,
tpp-2, lin-49, C27D6.14, C41C4.11, M03D4.78, CD4.11, D2096.5, npp-7, sir-2.1, grld-1, unc-69, eif-2Bbeta, Y54E2A.4, ints-6, Y55F3BR.16, gldi-4, K06A4.t1, C08F8.9, F43E2.1, C50F4.6, lin-40, rpn-11, Y73F8A.13, dnj-25, metl-2,
M28.13, hat-1, xnd-1, mrpl-1, pen-2, Y39G8B.1, F29A7.4, C34E10.10, Y38E10A.31, 21ur-6749, idh-1, rde-2, T04C10.7, rpl-23A.2, C49H3.3, T23H2.3, B0412.6, T24D1.2, cdk-12, H06I04.11, rpn-2, nhr-255, lgg-3, D1007.20, Y41C4A.23,
rheb-1, unc-23, ent-6, dnj-9, tap-1, H35B03.2, hip-1, 21ur-11187, F28D1.13, F33G12.t1, patr-1, M88.10, lpd-3, ztf-23, Y65A5A.t1, Y56A3A.31, F15G9.t1, penr-1, kel-3, M106.6, pcn-1, F09E5.22, xpo-7, eif-2Bdelta, cct-6,
sbt-1, C42C1.12, aps-3, sre-23, hecd-1, Y39G10AR.9, C28G1.2, rme-4, gphr-1, W09D6.t2, C04E7.t1, K07C5.11, C37A2.8, lhgd-1, Y40H7A.310, ints-5, lin-35, smu-2, 21ur-1072, F47G6.t1, rpn-6.1, mrps-9, R02D3.8, T06G6.15, mtg-1,
21ur-6358, F56C3.t1, F25D7.11, kin-20, F59B1.8, elof-1, W08G11.3, nuaf-1, Y41E3.7, pck-1, cmtr-1, Y47D3B.16, M04B2.12, nucb-1, nasp-1, sec-61.A, pdhb-1, Y67D2.2, F48F7.6, 21ur-1572, D2096.14, T28D6.5, F25E5.16, C14B9.15, F08B6.7,
ndua-8, C24H11.2, unc-73, sys-1, T21B10.4, Y52B11A.19, C16H3.6, Y50D4C.5, cyp-33C8, B0524.6, T24B8.12, lin-9, rack-1, bath-41, paa-1, set-26, emb-4, T06G6.13, C26C6.12, T22C1.1, Y37E3.21, suds-3, C08D8.3, rbg-3, C26E6.14,
F27D4.4, skih-2, dna-2, Y49E10.16, Y54E10A.10, dhs-25, ggtb-1, F47G4.13, syx-5, srr-10, mak-1, W03B1.17, T12G3.11, T27A8.8, cfim-1, F47B8.3, T28B11.18, let-504, 21ur-14718, his-72, mdt-1.2, W01D2.8, ZK265.11, hmg-4, F52D10.12,
spt-16, F02E9.1, T01G1.7, aars-1, brd-1, lem-2, lin-7, pinn-1, C25A1.16, spr-4, ints-4, F44E2.7, nap-1, pqbp-1.1, aka-1, tag-123, F37A4.1, ceh-20, aha-1, ncap-1, mdf-1, F12F6.14, T28B8.1, hsp-60, set-2,
F59F5.9, arf-1, 21ur-11529, F40A3.6, pdi-3, lin-39, spot-1, wht-3, pcp-1, emb-5, C38C6.t1, puf-12, 21ur-14944, F01F1.2, panl-2, 21ur-13274, hda-11, seip-1, pfd-5, atl-1, eef-1A.2, W02C12.4, gfl-1, W06H8.6, rsr-2,
F38A1.8, B0393.10, ptrn-1, lmd-2, Y22D7AR.2, app-1, ent-2, W01H2.7, hrpu-1, csn-5, cls-2, prp-8, wts-1, ekl-1, aps-2, ife-3, pdi-6, mtm-9, F32B5.9, mai-2, F52H2.10, C39E9.12, F53G12.12, F32A11.1, 21ur-8797,
C08F1.8, unc-76, unc-59, C25G4.16, Y53F4B.47, R160.11, rpl-5, cyc-1, gcn-1, aqp-9, ani-1, F28E10.11, ddx-46, csb-1, sec-5, mpdu-1, wac-1.1, rpl-38, F26A1.1, ZC21.10, fars-1, snu-23, cyp-31A1, nol-14, pdi-2,
cct-1, rpap-2, spe-6, ucr-2.1, 21ur-15670, sdz-1, Y37A1B.330, C33G3.t2, Y39B6A.3, F08A8.8, F59C6.15, M02B7.7, Y75B12B.12, R04A9.3, dkc-1, ima-3, 21ur-6245, slc-36.1, T19B4.5, F26F4.14, 21ur-14027, trr-1, 21ur-12794, srp-7, mel-28,
rmh-2, C35A11.7, rpb-3, R53.9, 21ur-4621, Y56A3A.33, ZC518.8, R04F11.5, cdl-1, Y17D7C.3, 21ur-8660, Y41C4A.9, pas-2, rps-28, kbp-5, vars-1, ubc-6, lin-36, mdf-2, his-3, 21ur-13751, Y40B1B.7, nhl-2, R12C12.13, mir-53,
C54E4.5, Y39G10AR.24, ife-2, chil-24, T04C12.27, vps-39, mrpl-47, F29D10.7, nfi-1, B0348.10, unc-94, 21ur-15640, prp-21, klc-1, F16A11.5, F08G2.16, K04B12.8, F25H8.2, C07A12.19, dhc-1, K12H4.5, W03A5.2, M7.15, mtm-5, ZC443.3,
cit-1.1, exoc-7, H35N09.2, cul-3, ric-19, eelo-2, aps-1, tig-2, let-711, F10G8.12, sorf-1, mrpl-45, isw-1, cct-3, Y119D3B.t1, C06A12.3, nyn-2, F48E8.8, ptpn-22, mcm-2, wrb-1, trap-4, uba-2, fbxa-77, micu-1,
cdc-37, mir-72, M04F3.5, F53H4.4, K08E7.12, haf-2, T08B6.64, 21ur-844, F56G4.6, cyn-15, E02H1.1, K01G5.11, his-24, cdk-11.1, ahsa-1, R01B10.7, hpr-17, C10G11.17, czw-1, C15C8.11, mir-8186.2, Y67H2A.10, cmt-1, rpl-30, Y37E11B.1,
sax-7, C26F1.14, K11D9.7, pab-1, 21ur-6496, linc-60, hop-1, C09H10.11, ocrl-1, C49C3.8, C14B1.2, B0019.2, Y66D12A.7, nhr-58, 21ur-4291, pqn-41, K04B12.2, flap-1, ZK1321.4, sec-23, oxi-1, asg-2, frg-1, ZC204.14, prmt-1,
T28D9.11, R05G6.4, C35D10.10, unc-61, nmat-2, famh-136, 21ur-11572, W08G11.6, agef-1, rpb-12, fbxc-33, sams-3, clp-2, syf-1, vha-8, ubr-4, gon-14, C18F3.12, F29G9.12, spd-1, F56D5.4, apd-3, ZK673.4, W04C9.4, pbs-4,
C26B2.7, B0280.9, C53A5.18, anr-58, F44E2.9, lin-54, hmg-1.1, F21C3.t1, fbxa-145, C36B1.16, pqn-51, snr-6, unc-11, marb-1, vig-1, T14F9.2, rpt-4, 21ur-11432, ZK593.13, F32D8.13, C04A2.t1, Y55F3AM.13, M01E5.4, F25H2.15, let-70,
sucg-1, ZK970.10, nhr-119, lnp-1, ZK822.t1, unc-108, T22F3.2, rpl-11.2, prpf-4, T08G5.11, mrps-18A, ubc-22, fbxa-3, F55F10.1, nonu-1, T22C1.11, rad-23, vps-25, F35D11.4, srd-6, nemp-1, sec-12, R10D12.13, clpp-1, K07C11.11
